Transcription factor: OVOL3 (ovo like zinc finger 3)
Species: Homo sapiens
Database: ChEA3 tissue library, breast
Content: genes co-expressed with the factor in samples of this tissue

Co-expressed genes (300):
RP1-269O5.3, MS4A2, IGHVII-60-1, OR4F4, RP4-775C13.3, EPHB6, TRBV5-3, FABP12P1, RP11-460E7.9, OR2T29, BRD9P1, DPPA5P2, AC004985.12, BOD1P2, TEX21P, RP11-348M3.6, RP11-61F5.1, OR5AW1P, RP11-48L13.1, OR2H4P, OR5B2, RP5-944M2.4, RARRES2P5, OR4N5, RPL12P23,
TGM7, IFNWP15, RP11-545E8.1, OR2A13P, OR5AK1P, RP11-342M1.7, OR2AP1, RP1-101G11.2, DNAJA1P4, PGGT1BP2, DUXAP4, RP3-388N15.2, CTD-2623H2.7, LCE4A, CLUHP6, OR2T5, PHB1P10, RP11-646E18.3, DDX39AP1, RP11-713C19.1, KCNA10, DCAF13P2, IGHV3OR16-6, RP11-736I10.2, THA1P,
OR9A1P, FTLP15, DNMT3L, OR5BE1P, TRIM64DP, RP5-996D20.3, NEU2, SPDYE20P, CLCP2, RP11-118B18.3, KRTAP16-1, MED28, RHBDL1, RP11-41L14.1, SYPL2, IGKV1-35, OR2T2, FAM90A27P, RP11-176H8.3, OR2AD1P, KRTAP9-1, IGKV3D-7, RP11-336N8.1, CNOT3, GPR101,
RP11-206P5.2, UGT2A3P7, ACTRT1, RPSAP71, ADAMTS7P1, CTD-2535L24.2, IGKV2D-24, UBFD1P1, ZSWIM2, RPL36P18, PHB1P1, AC103564.6, ZFC3H1, EFL1P2, RP11-659G9.1, FGFR3P5, RP11-775L16.1, RP11-655G22.2, RP11-684B2.3, AP000797.1, KRT128P, SCRT2, ACKR5, OR5L2, RP11-12D5.4,
AC022210.2, PES1P1, GS1-590J6.2, OR5A2, DNM1P32, RP11-1K3.1, TSR2, RP3-508D13.1, OR1D5, OR2X1P, IGHVIII-25-1, ZKSCAN7P1, OR5L1, LMX1A, DACT2, RP11-332P22.2, BTNL3, RP11-160C18.4, LCE2C, VN1R64P, OCM2, MRPS21P6, KPRP, FTH1P26, RP11-420H19.2,
SPATA31D1, C3orf22, RP11-583F24.5, RP11-38O23.3, CFC1, RP3-359N14.1, RP11-748L13.7, RPL7P51, OR7E90P, RP3-406C18.1, TXNRD3, RP11-738O11.9, AC002984.2, LCE2B, RP11-77G22.2, NGB, RP11-428P16.2, RP11-440L16.1, VN1R69P, ANO7L1, CCR3, KIR3DL1, SLC25A15P3, RPS17P17, ATF4P3,
ADAM3B, CTAGE13P, OR1C1, RP11-569D9.5, FECHP1, VN1R13P, RP11-254A17.1, IFNWP9, AC026150.6, SRRT, RP11-578F21.13, CTF2P, RP1-197J16.1, AC007618.3, NUTM2HP, RP11-62G11.1, SLC39A7, RP11-118N24.2, OR2Q1P, IFNA4, MTND4LP31, AL356289.1, KPLCE, TRAV8-5, CTC-233O10.1,
SIN3B, ACTL6B, KRT71, SLC6A19, RP11-727A23.8, RP11-680G24.1, CBX1P4, RP11-382B18.6, PLET1, RP11-430H12.2, RP11-219I21.1, RPL3P9, IGHV3-37, RP11-284H12.1, FGFRL1, MTND3P24, PRAMEF7, RP11-179G8.1, RPL17P45, GZMB, PRAMEF32P, OR7G2, CTD-2033D24.2, OR10H3, AC012493.1,
PKHD1, MRPL9P1, FOXE3, AC092159.1, OR5H1, EPX, AC011515.2, RP11-419L20.2, PSG6, DNAJA1P2, CCDC188, DISP3, OR6X1, RP11-367J7.4, SIGLEC5, RP4-775C13.2, NANOGP6, NBPF21P, DUOXA2, RPSAP64, RP11-362B23.1, RPL23AP27, CICP3, MICC, RP11-344G13.2,
SAGE4P, CUBNP2, GSX1, IFNA12P, SUMO2P19, RP11-335F8.2, LCE6A, AC114760.1, ARL2BPP5, AC092638.1, RPL31P57, ATG16L2, RP11-552J9.12, TIMM17BP1, RP11-428P16.3, TEX46, CIB3, RP11-25P11.2, YBX3P1, RBMXL3, IGKV1D-35, CYP4F9P, TUBB3P2, GSG1L2, IGKV2-10,
IGKV2D-36, SLC25A20, LCE1D, SERTM2, CFTRP2, PLA2G12B, RP11-32A1.2, FCAMR, LCE2A, RP5-981L23.2, GABRG1, PRR20C, AC093106.6, OR4A17P, AC096649.1, RPS3AP35, AC105342.1, VTA1P2, OR7E28P, RP11-453O22.1, WBP1LP6, RP11-134N8.2, RP11-795F19.5, SRRM1P3, CHRFAM7A,
RP11-813B8.1, RP5-1174J21.2, GAPDHP31, TCEAL4P1, GJC1, RP11-618M23.1, EVX2, OR4A7P, RP11-467M13.2, OR10A3, MRPS33P4, RP11-167P22.5, CHRM1, IGHV3-36, BPI, DUX4L52, IL9RP2, RP6-159A1.2, TONSL, GLULP4, ZDHHC22, AC010240.2, CASP3P1, ACSM4, PRR20A
